ZNF548 (zinc finger protein 548)
Homo sapiens, ChEA3 tissue library, brain

Content: genes co-expressed with the factor in samples of this tissue

Co-expressed genes (300):
ACBD3, ZNF334, SEC14L1P1, SPICE1, DOK5, AC011816.1, DEFB122, EOMES, FCRL5, SSX3, CELA2A, RPL35AP31, TPRXL, CCDC150, PNPLA5, RP11-749H20.3, TRAPPC3L, OLA1P3, CCDC169, LL22NC03-22A12.12, RP11-275F13.3, SLC68A2P, ACSM2B, SCART1, CASP14,
RP11-2J18.1, MCOLN3, OPRM1, CR848007.5, SLC5A1, SERPINA10, IGLV2-23, ST18, VEPH1, UBE2Q2P1, RPL23AP58, MTND1P32, ASB4, OR56A5, KLRD1, ARID2, LINC02898, RP11-928F19.3, NECTIN4, GLB1L3, EBF2, NKTR, G6PC1, OTUD6A, GCSAML,
PON3, RP11-462B18.1, LCOR, SULT2A1, IVNS1ABP, MYO3A, NIBAN3, C2orf92, BSND, TLK1, APOL4, DORIP1, C4BPB, RBM22P3, CTCFL, RGR, PATE2, UGT1A1, GNPDA2, CEP44, EYA2, PDE6A, TCF23, NLRP11, KCNK6,
PARP15, KCTD18, RP11-19G24.2, SPTLC3, ZNF969P, ACTL11P, EFCAB3, REXO1L1P, ACVR2A, AKR1B15, RDH16, PTBP2, GGT6, RBM44, VNN3P, TCF4, AK3P3, TOGARAM2, ZNF493, CCDC125, SLC22A25, ALPK1, POTEC, LDHAL6CP, HELLS,
AMD1P4, ZNF471, SMAD9, LBX2, LDHC, SLC14A2, RP11-640N20.9, AL138479.3, ANKLE1, ANKAR, GADL1, KCNE4, ZNF793, CHRNA7, LHFPL5, GBP4, TPCN2, TMPRSS11B, TMPRSS4, GTF2IP5, DOCK11P1, MMS22L, SLFN12L, KIR3DX1, TIGD1,
CTH, OR52N3P, ELK4, COLEC11, MIER3, DNTTIP2, TNFRSF9, LY9, LECT2, AC090154.1, SPP2, PELI2, KYNU, HSD17B2, TCAF2, PCDHA9, IGSF22, TTC21B, RP11-307A17.2, ZNF665, ZNF333, C1orf56, RP11-6L6.2, MOCOS, INTS6,
CTD-2554C21.2, SOX11, TOB1, HELB, SMIM22, PDE7A, RPL3L, DDI1, ANKRD10, TMEM212, KCNA7, NCMAP, NXNL2, TRA2A, STX8P1, ZC3H11D, PGBD2, ZNF286A, RP11-646I6.3, KLF8, ETNK1, CTD-2266L18.1, GALNT14, MGAT4EP, RP11-386I23.1,
STAT5A, LYPD5, VWA5B1, ZNF835, GRM6, GUSBP4, BRIX1, DENND2C, TECRL, IKZF3, TMC2, AOX2P, OR2C1, TPTE2P2, A1CF, RP11-455G16.1, ZFAND6, SOX4, RPAIN, GLYATL1, ZC3H12D, ATP10B, TUBGCP5, ATP8B3, SRSF10,
ZFP64, MCTP2, CFAP69, SPN, TMEM150B, UBE2Q2P2, GPR137C, FER1L5, AC109486.1, SIGLEC10, GALR1, OR4A14P, AC013268.3, ZNF814, RP11-153M7.3, CPLX4, LRRC74B, RP13-198D9.4, MCOLN2, CA5B, CPN2, MYOM3, SYNE2, SSBP2, RP4-635E18.9,
STAM, ALG11, ZNF284, FRK, WHAMMP3, BCL11A, IYD, CNOT9, TPH2, TOR1AIP2, DCLRE1C, DELEC1, PTGIR, ZNF638, PCDHA4, C4orf36, GLYATL1P2, RASEF, RP11-169L17.3, ZBTB8B, SPATA6L, RP3-435K13.1, CSNK1A1, SLC26A8, VDAC1P8,
LRRC25, FCRL2, RP11-548H18.2, ATP6V0A2, EYA3, TTC34, ZNF585B, ACSM3, LRIG2, CATIP, RGPD5, ZNF519, CYP4F8, HTR7P1, CYSLTR2, C5AR2, SNRPE, PHTF1, CHD7, CCDC122, POU2AF1, KLHL28, CTD-2206N4.4, DNAH2, ZNF286B,
CFP, NPFFR1, MARCKSL1P2, AL365202.1, ACTR3C, RP11-484L7.2, TRIM72, ZNF674, VIPAS39, FBXO15, IL12RB1, ASB3, CYSLTR1, TMEM154, BAZ2B, DTD2, CORIN, HCAR1, CCAR1, CCDC200, RP11-507K13.6, LAT, CCL28, RNF223, IL21R
